mild cognitive impairment
Xenopus tropicalis, Alliance of Genome Resources disease annotations

A cognitive disorder that is characterized by objective impairment in cognition with minimal impairment of their capacity to undertake the instrumental activities of daily living.

Identifier: DOID:0080832
Synonyms: mild cognitive impairments; mild neurocognitive disorder; mild neurocognitive disorders
Parent terms: is a Cognitive Dysfunction
Evidence codes: IEA electronic annotation

Associated genes (4):
- agxt2 (alanine--glyoxylate aminotransferase 2): implicated via orthology, IEA based on AGXT2 (Hsa)
- ankk1 (ankyrin repeat and kinase domain containing 1): implicated via orthology, IEA based on ANKK1 (Hsa)
- nefl (neurofilament light chain): marker via orthology, IEA based on NEFL (Hsa)
- slc6a3 (solute carrier family 6 (neurotransmitter transporter), member 3): implicated via orthology, IEA based on SLC6A3 (Hsa)
